Compound: (S)-PIA
Species: Homo sapiens
Database: Probes & Drugs

Targets (4):
- ADORA3 (adenosine A3 receptor): biochemical pActivity 6.96
- ADORA1 (adenosine A1 receptor): agonist; biochemical pActivity 5.3
- ADORA2B (adenosine A2b receptor): agonist; biochemical pActivity 4.7
- ADORA2A (adenosine A2a receptor): biochemical pActivity 5.74
